Organism: Homo sapiens
Source: miEAA, miRWalk GO mature

microRNAs (24):
hsa-let-7b-5p, hsa-miR-10a-5p, hsa-miR-10b-5p, hsa-miR-125b-5p, hsa-miR-1295a, hsa-miR-149-5p, hsa-miR-16-5p, hsa-miR-17-5p, hsa-miR-181a-5p, hsa-miR-183-5p, hsa-miR-18a-3p, hsa-miR-193b-3p, hsa-miR-20a-5p, hsa-miR-23b-3p, hsa-miR-26b-5p, hsa-miR-30a-5p, hsa-miR-335-5p, hsa-miR-423-3p, hsa-miR-423-5p, hsa-miR-484, hsa-miR-615-3p, hsa-miR-744-5p, hsa-miR-760, hsa-miR-98-5p

microRNA set: GO0008494 translation activator activity
